Organism: Mus musculus
Source: Alliance of Genome Resources disease annotations
Evidence codes: IEA electronic annotation

Associated genes (4):
- Ebf1 (early B cell factor 1): implicated via orthology, IEA based on kn (Dme)
- Ebf2 (early B cell factor 2): implicated via orthology, IEA based on kn (Dme)
- Ebf3 (early B cell factor 3): implicated via orthology, IEA based on EBF3 (Hsa), kn (Dme)
- Ebf4 (early B cell factor 4): implicated via orthology, IEA based on kn (Dme)

Disease: hypotonia, ataxia, and delayed development syndrome
A syndrome that is characterized by congenital hypotonia, delayed psychomotor development, variable intellectual disability with speech delay, variable dysmorphic facial features, and ataxia, often associated with cerebellar hypoplasia and that has material basis in heterozygous mutation in the EBF3 gene on chromosome 10q26.
Identifier: DOID:0081176
Synonyms: EBF3-RELATED CONDITION; EBF3-RELATED DISORDER; HADDS
Parent terms: is a autosomal dominant disease; is a syndrome; is a Ataxia; is a Muscle Hypotonia; is a Developmental Disabilities
